GO term: translation release factor activity
Species: Aspergillus nidulans FGSC A4
Database: Gene Ontology annotations
Description: Involved in catalyzing the release of a nascent polypeptide chain from a ribosome.
Identifier: GO:0003747
Parent terms: is a translation termination factor activity
Child terms with annotated genes: translation release factor activity, codon specific (1)
Aspect: molecular function
Evidence codes: IBA biological aspect of ancestor; IEA electronic annotation

Genes annotated directly (3):
- ANIA_03462 (putative mitochondrial translation release factor (RF-1)): enables, IEA
- ANIA_02080 (translation termination factor GTPase eRF3): enables, IBA; IEA | contributes to, IEA
- ANIA_08853 (translation termination factor snpA): enables, IEA
